# projection neuron

Organism: Drosophila melanogaster
Source: Alliance of Genome Resources curated wild-type expression

An interneuron that projects from some primary sensory neuropil (e.g. the antennal lobe) to a higher neuropil region.

Genes expressed here (7):
- DIP-epsilon (Dpr-interacting protein epsilon): (larval stage, in situ reporter) PMID:20659588
- EcR (Ecdysone receptor): (pupal stage, immunohistochemistry) PMID:15659487
- Fkbp14 (FK506-binding protein 14): (larval stage, in situ reporter) PMID:20659588
- Lrp4 (LDL receptor related protein 4): (adult stage, in situ reporter) PMID:28606304
- Moe (Moesin): (larval stage, in situ reporter) PMID:20659588
- sfl (sulfateless): (larval stage, in situ reporter) PMID:20659588
- ths (thisbe): (adult stage, in situ reporter) PMID:28674010

Further genes annotated to more specific terms (75):
Gr5a, CG44774, ato, cyc, fru, zfh2, ct, Pdfr, path, Pura, Gad1, per, slgA, Ten-m, Lim1, acj6, ap, nAChRalpha1, Gp150, vvl, Trpgamma, Wnt5, tim, CG7707, Clk,
Ten-a, odd, kn, ey, NPF, side, nAChRalpha7, Pdf, for, Ntan1, cry, ptc, Tmc, GluClalpha, VGlut, Tdc2, Tlk, Dll, ken, Eaat2, Rh7, DIP-gamma, Mmp2, hth, dsx,
Srrm1, beat-Ic, hh, pain, tup, sNPF, kra, ort, stan, DIP-eta, Chi, Bx, Toll-6, SK, ChAT, l(2)Mai179, drl, Ugt36D1, crc, Rcd-1r, me31B, ITP, bsh, RhoGAP18B, Rdl

Identifier: FBbt:00007392
Synonyms: 2nd-order PN; PN; second order projection neuron
Parent terms: is a input/output neuron
Child terms with annotated genes: antennal lobe projection neuron (34); hygrosensory projection neuron (11); thermosensory projection neuron (11); visual projection neuron (47); wedge projection neuron (3); olfactory projection neuron (12); mechanosensory projection neuron (6); adult fruitless aDT-h neuron (2); adult antennal mechanosensory and motor center projection neuron (7)
